GO term: UDP-galactose transmembrane transporter activity
Species: Dictyostelium discoideum
Database: Gene Ontology annotations
Description: Enables the transfer of a UDP-galactose from one side of a membrane to the other. UDP-galactose is a substance composed of galactose in glycosidic linkage with uridine diphosphate.
Identifier: GO:0005459
Parent terms: is a pyrimidine nucleotide-sugar transmembrane transporter activity
Aspect: molecular function
Evidence codes: IBA biological aspect of ancestor

Genes annotated directly (1):
- DDB_G0288929 (hypothetical protein): enables, IBA
